ARMC6 (Homo sapiens): relations recorded in curated interaction databases

ARMC6 interacts with ABCB6 (BioGRID) [PMID 33961781]; ACAA2 (IntAct/BioGRID) [PMID 26496610]; ADGRL1 (BioGRID) [PMID 33961781]; ADPGK (BioGRID) [PMID 33961781]; AIFM1 (BioGRID) [PMID 33961781]; ALDH3A2 (BioGRID) [PMID 33961781]; AP1S1 (IntAct/BioGRID) [PMID 17353931]; AQP3 (BioGRID) [PMID 33961781]; ARCN1 (IntAct/BioGRID) [PMID 26496610]; ARL6IP4 (IntAct/BioGRID) [PMID 26496610]; ARL8B (BioGRID) [PMID 33961781]; ATF1 (BioGRID) [PMID 25192599]; ATP5MF (IntAct/BioGRID) [PMID 26496610]; ATP5MK (IntAct/BioGRID) [PMID 26496610]; ATP6V1H (IntAct/BioGRID) [PMID 26496610]; B3GAT3 (BioGRID) [PMID 33961781]; B3GNT2 (IntAct/BioGRID) [PMID 28514442, 33961781]; BRD1 (BioGRID) [PMID 31753913]; C1orf159 (IntAct/BioGRID) [PMID 28514442, 33961781]; C1orf198 (IntAct/BioGRID) [PMID 28514442, 33961781]; C4BPA (IntAct/BioGRID) [PMID 26496610]; CCNF (BioGRID) [PMID 33729478, 36114006]; CCT2 (IntAct/BioGRID) [PMID 26496610]; CCT3 (IntAct/BioGRID) [PMID 26496610]; CCT4 (IntAct/BioGRID) [PMID 26496610].
ARMC6 interacts with CCT5 (IntAct/BioGRID) [PMID 26496610]; CCT6A (IntAct/BioGRID) [PMID 26496610]; CCT7 (IntAct/BioGRID) [PMID 26496610]; CCT8 (IntAct/BioGRID) [PMID 26496610]; CD80 (BioGRID) [PMID 33961781]; CDC42 (BioGRID) [PMID 31871319]; CLN3 (BioGRID) [PMID 23464991, 33961781]; CLU (IntAct/BioGRID) [PMID 26496610]; CMTM8 (BioGRID) [PMID 33961781]; CNNM4 (BioGRID) [PMID 33961781]; COPS5 (BioGRID) [PMID 31950832]; CPS1 (IntAct/BioGRID) [PMID 26496610]; CTDP1 (IntAct/BioGRID) [PMID 31240132]; CUL3 (BioGRID) [PMID 35563538]; DAAM1 (IntAct/BioGRID) [PMID 28514442, 33961781]; DDX19B (BioGRID) [PMID 33961781]; DNAI2 (BioGRID) [PMID 33961781]; EEF1AKMT3 (BioGRID) [PMID 33961781]; EGFR (BioGRID) [PMID 24797263]; EGLN3 (BioGRID) [PMID 26972000]; ENPP1 (BioGRID) [PMID 33961781]; EP300 (BioGRID) [PMID 33742100]; EPHA4 (IntAct/BioGRID) [PMID 28514442, 33961781]; EPHX4 (BioGRID) [PMID 33961781]; F2R (BioGRID) [PMID 33961781].
ARMC6 interacts with F2RL1 (BioGRID) [PMID 33961781]; FBXW11 (BioGRID) [PMID 25515538]; FOXA3 (IntAct/BioGRID) [PMID 25609649]; FUS (BioGRID) [PMID 25192599]; GALNT1 (BioGRID) [PMID 33961781]; GALNT11 (IntAct/BioGRID) [PMID 28514442, 33961781]; GCN1 (IntAct/BioGRID) [PMID 26496610]; GGT7 (BioGRID) [PMID 33961781]; GPR17 (BioGRID) [PMID 33961781]; GPR45 (BioGRID) [PMID 33961781]; HIGD1A (BioGRID) [PMID 26496610]; HNF4A (BIND) [PMID 14988562]; HNRNPU (BioGRID) [PMID 35831314]; HSPB1 (IntAct/BioGRID) [PMID 26496610]; ICAM5 (BioGRID) [PMID 33961781]; ILK (IntAct) [PMID 17353931]; KIF14 (BioGRID) [PMID 31586073]; LCN1 (BioGRID) [PMID 33961781]; LPCAT2 (BioGRID) [PMID 33961781]; MAGEA6 (IntAct) [PMID 17353931]; MAGED2 (IntAct/BioGRID) [PMID 26496610]; MAP1LC3B (BioGRID) [PMID 33545068]; MCU (IntAct/BioGRID) [PMID 28514442, 33961781]; METTL9 (IntAct/BioGRID) [PMID 28514442, 33961781]; MFSD3 (BioGRID) [PMID 33961781].
ARMC6 interacts with MFSD4A (BioGRID) [PMID 33961781]; MGST1 (BioGRID) [PMID 33961781]; MICB (BioGRID) [PMID 33961781]; MICU2 (IntAct/BioGRID) [PMID 28514442, 33961781]; MUL1 (IntAct/BioGRID) [PMID 28514442, 33961781]; MYC (IntAct) [PMID 17353931]; NPTN (BioGRID) [PMID 33961781]; NR2C2 (BioGRID) [PMID 30463901]; OGT (BioGRID) [PMID 32994395]; ONECUT1 (BIND) [PMID 14988562]; P2RY8 (BioGRID) [PMID 33961781]; PCSK9 (IntAct/BioGRID) [PMID 26496610]; PFDN5 (BioGRID) [PMID 26344197]; PGAP4 (BioGRID) [PMID 33961781]; PHLDA3 (IntAct) [PMID 17353931]; PIGR (BioGRID) [PMID 33961781]; PLBD1 (BioGRID) [PMID 33961781]; PLD3 (BioGRID) [PMID 35007762]; PLEKHA4 (BioGRID) [PMID 31091453]; PNKD (IntAct/BioGRID) [PMID 26496610]; PPIA (BioGRID) [PMID 33961781]; PPM1B (BioGRID) [PMID 33961781]; PRKN (BioGRID) [PMID 35256949]; PSG11 (BioGRID) [PMID 33961781]; PSMD6 (IntAct) [PMID 17353931].
ARMC6 interacts with PYCR1 (IntAct/BioGRID) [PMID 26496610]; RAB5IF (IntAct) [PMID 17353931]; RBX1 (BioGRID) [PMID 30349055]; RCN1 (IntAct/BioGRID) [PMID 26496610]; RHOF (BioGRID) [PMID 31871319]; RMDN2 (IntAct/BioGRID) [PMID 28514442, 33961781]; SAP18 (IntAct) [PMID 17353931]; SCO2 (IntAct/BioGRID) [PMID 26496610, 33961781]; SDF4 (IntAct/BioGRID) [PMID 26496610]; SEC61B (IntAct/BioGRID) [PMID 26496610]; SH2D3C (IntAct/BioGRID) [PMID 31980649]; SLC16A10 (IntAct/BioGRID) [PMID 28514442, 33961781]; SLC16A11 (IntAct) [PMID 28666119]; SLC20A1 (BioGRID) [PMID 33961781]; SLC20A2 (IntAct/BioGRID) [PMID 28514442, 33961781]; SLC25A15 (IntAct/BioGRID) [PMID 28514442]; SLC27A2 (IntAct/BioGRID) [PMID 28514442, 33961781]; SLC27A4 (BioGRID) [PMID 33961781]; SLC27A6 (BioGRID) [PMID 33961781]; SLC2A8 (IntAct/BioGRID) [PMID 28514442]; SLC35E1 (IntAct/BioGRID) [PMID 26496610, 33961781]; SLC38A10 (BioGRID) [PMID 33961781]; SLC38A5 (BioGRID) [PMID 33961781]; SLC7A11 (BioGRID) [PMID 33961781]; SLCO4A1 (BioGRID) [PMID 33961781].
ARMC6 interacts with SPNS1 (BioGRID) [PMID 33961781]; SPTLC1 (IntAct/BioGRID) [PMID 26496610]; SSB (IntAct/BioGRID) [PMID 26496610]; SSTR5 (BioGRID) [PMID 33961781]; STK36 (IntAct/BioGRID) [PMID 17353931]; STX10 (IntAct/BioGRID) [PMID 26496610]; TCP1 (IntAct/BioGRID) [PMID 26496610]; TERF2 (BioGRID) [PMID 20811636]; TES (BioGRID) [PMID 28378594]; TLCD3A (BioGRID) [PMID 33961781]; TMEM126A (BioGRID) [PMID 33961781]; TMEM161A (IntAct/BioGRID) [PMID 26496610]; TRIM67 (BioGRID) [PMID 36215168]; TRIP13 (IntAct/BioGRID) [PMID 26496610]; TRIP6 (BioGRID) [PMID 33961781]; TUBA1B (IntAct/BioGRID) [PMID 26496610]; TUBB (IntAct/BioGRID) [PMID 26496610]; TUBB8 (BioGRID) [PMID 33961781]; UBA1 (BioGRID) [PMID 26344197]; UBQLN2 (BioGRID) [PMID 30442662]; WRAP73 (IntAct/BioGRID) [PMID 17353931]; XPO1 (IntAct/BioGRID) [PMID 26496610]; XPOT (IntAct/BioGRID) [PMID 26496610]; ZNF146 (IntAct/BioGRID) [PMID 28514442].